Set: phosphatidylserine acyl-chain remodeling
Species: Homo sapiens
Database: Harmonizome dataset GO Biological Process Annotations 2025
Description: Remodeling the acyl chains of phosphatidylserine, through sequential deacylation and re-acylation reactions, to generate phosphatidylserine containing different types of fatty acid acyl chains. (Gene Ontology, GO_0036150)
Link: http://amigo.geneontology.org/amigo/term/GO:0036150
Set type: biological process
Association: gene-biological process associations from curated gene annotations
Measurement: association by literature curation

Genes (9):
- LPCAT3 (lysophosphatidylcholine acyltransferase 3)
- LPCAT4 (lysophosphatidylcholine acyltransferase 4)
- MBOAT1 (membrane bound glycerophospholipid O-acyltransferase 1)
- MBOAT2 (membrane bound glycerophospholipid O-acyltransferase 2)
- OSBPL10 (oxysterol binding protein like 10)
- OSBPL5 (oxysterol binding protein like 5)
- OSBPL8 (oxysterol binding protein like 8)
- PLA1A (phospholipase A1 member A)
- PLA2G2F (phospholipase A2 group IIF)
